enhancer sequence-specific DNA binding (GO:0001158)
Caenorhabditis elegans, WormEnrichr library GO Molecular Function 2018

Set type: genes annotated to a Gene Ontology molecular function

Genes (10):
tra-1 blmp-1 hizr-1 ztf-17 nfyb-1 lin-39 daf-3 egl-5 ceh-20 peb-1
